USP41P (Homo sapiens): relations recorded in curated interaction databases

USP41P interacts with RACK1 (BioGRID) [PMID 34790772]; SNAI1 (BioGRID) [PMID 36675208]; TRIM21 (BioGRID) [PMID 36675208]; USP18 (BioGRID) [PMID 19615732, 26186194, 28514442, 33961781].